Organism: Homo sapiens
Source: Probes & Drugs

Targets (7):
- AURKA (aurora kinase A): biochemical pActivity 7.82
- JAK2 (Janus kinase 2): inhibitor, modulator; biochemical pActivity 8.4; cellular pActivity 6.81; drug target
- JAK1 (Janus kinase 1): biochemical pActivity 8.12
- TYK2 (tyrosine kinase 2): biochemical pActivity 7.36
- LIMK2 (LIM domain kinase 2): biochemical pActivity 5.22
- LIMK1 (LIM domain kinase 1): biochemical pActivity 6.19
- JAK3 (Janus kinase 3): inhibitor; biochemical pActivity 7.32

Compound: GANDOTINIB
